Organism: Homo sapiens
Source: ChEA3 tissue library, breast
Content: genes co-expressed with the factor in samples of this tissue

Co-expressed genes (300):
SPATA6L, MTCO1P1, RP11-484L7.2, XKR9, EYS, GRAMD4P3, HTN1, LDHAL6CP, GADL1, RP11-455G16.1, FAM106A, ALG11, AL023806.1, TPRXL, AC007326.1, SUCLG2P4, HERC2P8, PCDHA4, RPL3L, ZNF670-ZNF695, TTC34, HERC2P5, STK33, KLHL33, RP11-749H20.3,
ASB4, C4orf36, PATE4, KLRD1, SLFN12L, TPH2, CYB5R4, SYN3, MCF2L2, NUDT9, CDKL5, TOGARAM2, GSG1, GYG2P1, KCNV1, ZNF493, TCAF2, ATP10B, WDPCP, RP5-1000K24.2, PPP5D1P, ZC3H11D, ORC4, CAPS2, WDR31,
FGF13, OLA1P3, MUCL3, TMC2, CFAP69, SHISA9, IGFL4, PCDH15, AC008072.1, PARP15, CCDC125, ZKSCAN3, RP11-153M7.3, LCLAT1, C4BPB, GALR1, SLC9A4, TMEM212, HTN3, TEX35, UNC80, ZNF519, GNRHR2, DNAL1, RP11-74M13.4,
PTGR2, FAM169BP, EPPIN, CDH8, CRYBB2P1, CCDC169, ACOT11, COL28A1, AF111168.1, ERVW-1, RP11-169L17.3, SLC38A6, AP002962.1, CCDC30, L2HGDH, MYLK3, LINC02898, HHLA1, ASB3, KIR3DX1, DNAI4, EPS15P1, INO80C, SMIM31, GLIPR1L2,
TMEM182, CYB5R5, TCTN1, ZNF891, ANKRD36BP2, INPP5B, ARHGAP28, DNAJC28, NMNAT1, RTKN2, ATP9B, MYOM3, CLLU1, DELEC1, CTD-2311M21.2, XRCC2, REXO1L1P, DPY19L2P2, NPAP1, RP11-9J18.1, CFAP92, ATXN3, CCT6B, CCDC144A, UTS2B,
RP11-536C10.3, ZNF440, USP33, ACBD7, FAM241A, CMSS1, ZNF224, ZNF471, EFCAB3, FSIP2, UQCRHL, CSPG4P12, ST18, CTSLP2, ABCC9, ALG9, ROCK1P1, C2orf92, RP11-47I22.4, HYKK, EPB41L4A, ARL10, SPP2, MED9, BCO2,
AC073333.1, MTRFR, SLC3A1, CTCFL, POLR1HASP, MRPS5, GRM7, CCDC122, LINC00680, EFCAB12, TPM3P9, NANOG, CA5A, PGM5P2, RP11-10O17.1, CABP1, ZNF530, ZNF383, LRRTM4, RP11-111M22.2, PIGP, ZSCAN30, ADAM32, DYNAP, WTIP,
SERTAD4BP, SFTPB, CACNB4, AKR1B15, KATNAL2, REDIC1, DDX25, RP11-44F14.1, MAB21L3, AL136097.1, APOL4, PEAK1, PCSK5, HTRA4, SLC7A14, KPNA5, RP11-308D16.2, AL590235.1, ZNF829, CT476828.20, GSTO2, PKD1L2, SULT1B1, CHP2, RDH16,
PAAF1, TMEM266, LRRC43, ABRAXAS1, AC017081.1, AC017081.3, TRUB2, MTO1, ZNF619, ZNF549, PXYLP1, RGR, SCN3B, LYRM7, IKZF3, CCDC90B, SLC6A20, DNAAF4, MORN3, PPIP5K2, FAM228B, PACRGL, CASP10, OR7E94P, AC000367.1,
CYP3A5, BLOC1S6, CECR7, NEDD4, ANKRD20A19P, RP1-274L7.4, GPALPP1, FGGY, SERPINB10, AC079753.4, AC009299.4, KIAA2012, IL15, CTD-3006G17.2, FYB2, UGT2A1, CFAP221, ZNF850, CLN5, RNF125, VENTX, GOLGA6L22, SLC4A5, CECR2, ZNF445,
CRACR2A, AP4S1, FCRL5, RP11-526A4.1, RP11-307A17.2, KIAA1328, INTU, C1QTNF9, AC156455.2, AC109486.1, DRAXIN, AC008565.1, HLA-L, ZNF506, OPHN1, CCR4, POU6F2, FRK, ASTN2, FBXO48, OR7A5, SCRN3, HTR4, ACSM2A, TBC1D32,
TFPI, CDC27P3, EFCAB5, ZNF37A, HERC2P4, TMEM236, CDKL3, NAV3, NOX5, AC009060.1, SAG, EFCAB6, TVP23C, FAM153B, CCDC158, CLNK, SLC44A3-AS1, OR11A1, NME7, ANKRD20A3P, XKR5, CORIN, SHC4, C13orf42, PRR19

Transcription factor: ZNF200 (zinc finger protein 200)
